Organism: Homo sapiens
Source: Harmonizome dataset GeneRIF Biological Term Annotations
Set type: biological term
Association: gene-biological term associations from literature-supported statements describing functions of genes
Measurement: association by literature curation

Genes (95):
PDE4D CDKN1A TERT FOXO1 FHL2 GJD2 IL18R1 PIGL AKAP9 PRKCA DPF3 RABEPK PPP6R1 M6PR CD48 CASP8 TMEM214 PTPN11 PRKDC TJP2 TCAP BCL2L1 BRIP1 BRCA1 PEX14
TMED10 ACE ULBP2 PRNP HLA-B TGM2 FKBP8 PTCH1 GPAA1 COL6A1 IGF1 FAAP24 ZFYVE9 SFTPC CASP4 IL18RAP ESR1 FBN1 TIMP1 TFF1 IL18 BCL2A1 SHC1 TOP1 POLD2P1
VWF ALPP PIKFYVE SLC4A1 NOS3 RGS9 CAMK2B SIRPA PTPN1 PIGV ITGB2 MDGA2 FANCM KTN1 PNMT AOC3 PPARG CD24 CD80 TYR CASP9 SDC1 PDXK PRKCB GDAP1
BCL2L13 BST2 DGCR8 EIF4G1 CD59 SELP NRAS TTN TGFB1 SMAD2 PRKACA CD52 RGS9BP AKAP13 FGFR1 UMOD SPI1 TFPI UNC13B LETM1

Set: anchor
